HES2 (hes family bHLH transcription factor 2)
Homo sapiens, ChEA3 tissue library, other lower GI

Content: genes co-expressed with the factor in samples of this tissue

Co-expressed genes (300):
KRT8P28, DYDC1, CFAP53, MTCO2P22, CRIP2, RP11-570L14.1, ID1, BRICD5, SYTL1, ZNF556, UPF2, ELOCP33, C5AR2, SMIM22, PUS1, FHAD1, DYNLRB2, LARP1B, CRIP1, IFT54, RASEF, LRTOMT, CDHR4, DOCK8-AS1, RPS6P20,
SPACA9, SPRYD4, CWC25, CAPS, WFDC2, DNAAF1, NOXA1, C12orf43, DGLUCY, NARF, TPPP3, MT-ND3, CIMIP2A, HOXB7, P2RX5-TAX1BP3, MTRNR2L4, TRAPPC5, RP3-454G6.2, ORC6, PIERCE1, CDK11A, ARHGAP8, ATP5ME, MUC1, CATSPERG,
TMSB10, ERICH1, RNASET2, ZNF321P, HDHD3, SYAP1, NDUFV3, SVIP, RAD9A, PLPP2, SPMIP6, STAG3L3, SYF2, BTBD7P1, LTBR, CIMIP5, NRDE2, ZFHX2, PSPN, UCP2, RHEX, HOATZ, STPG1, TUBGCP2, DHFR2,
ZRSR2, NEIL1, RNF8, PHACTR4, IFI27, CCDC174, GDPGP1, METTL2B, SMARCA4, PPP5D1P, CFAP276, EIF5B, SERINC2, HMGB1P5, CFAP100, DLX5, KRT8P15, TCF25, ZNF620, DYNC1I2, CIMAP1B, MIF, UBXN11, PFDN1, AL928654.7,
TMEM192, DNAI2, ARHGEF35, SELENOS, PMS2P1, MYT1L, RP11-331G2.6, LIMS4, CFAP144, GEMIN6, USHBP1, MAPK9, NSRP1, TM7SF2, KIF27, BAIAP3, PAX2, LRRC46, NPDC1, MRPL41, CCNO, FAM177A1, ZC3H12D, CFAP45, NHERF2,
BICDL2, PPP1R13L, KLK11, FAM133B, MSX1, CFAP96, DYNC2I1, FANK1, CDK2AP2, RSPH9, YTHDC1, C19orf25, LRRC43, TRUB2, ORMDL2, MIEN1, NDUFA3, PNPT1, ORAI2, PSMG3, EMX2, DTNB, NEK8, DNALI1, H2AJ,
TUBB4B, GPAA1P2, CLN3, GIGYF2, AFMID, MMACHC, CIMIP1, COQ4, C15orf40, TSTD1, FRMPD1, CCDC78, CABYR, AHI1, HOXB5, CETN2, RP11-217O12.1, TMA7, CCDC28A-AS1, AC019109.1, ISG20, PRR34, WDR13, DNAJB13, GBP1P1,
OPA3, INO80B, ZBTB8B, DHRS7B, DRAXIN, TMC4, CFAP126, ANKRD66, C11orf52, PGBD4, NDUFA7, RIIAD1, PLA2G10, CCNB3P1, TRAPPC2, HSPBP1, PSENEN, DUSP28, NAPSB, ATP5F1E, ZMYND8, CITED4, FOXA2, ANKRD37, RSPH3,
MAGI1, RP11-192H23.4, ZDHHC24, HNRNPM, SLC35E3, CYP3A43, DEPDC4, STXBP2, CIMAP3, UQCRQ, AC110926.4, TRIM72, SYNE4, CDK11B, PHYHD1, CHMP2A, SPOUT1, TBCA, POLR2J3, MRNIP, GCNA, GARRE1, CIMIP2C, CAPSL, BCAM,
DMKN, KIF22, BLOC1S1, CFAP251, HMGN3, CIB1, BBOF1, ATP5IF1, SH3GLB2, COX5B, FKBP2, TREX1, LRRC23, CD164L2, PFDN6, ZNF500, RNPC3, IRF3, DENND6B, CEP104, PRXL2C, COX17, ZBTB3, EXD3, DRC7,
ODAD1, RNASEK-C17orf49, EIF3J, KB-1980E6.2, RHPN1, ZDHHC12, CLPTM1L, FAM221A, LDLRAD2, KRTCAP3, CSTB, UQCR10, CFAP157, CTC-543D15.1, CPTP, ZMYND10, ATAD3C, APOBEC3A, ANKRD11, GFUS, SLC47A2, ACTMAP, KBTBD12, ABHD11, COA8,
DUSP23, PIDD1, DALRD3, DYNLT2B, EIF2S2, SDCCAG8, CEBPZOS, UBL5, ASPSCR1, PDAP1, GNG5, PET100, SNX22, AC074019.2, FAM81B, LRWD1, COX7A2, DDX51, TIMM50, SYCE1L, EMC3, TMEM134, RP4-569D19.5, TMEM213, ABCF1
